# integrated

Organism: Homo sapiens
Source: Harmonizome dataset GeneRIF Biological Term Annotations
Set type: biological term
Association: gene-biological term associations from literature-supported statements describing functions of genes
Measurement: association by literature curation

Genes (153):
ADIPOQ, BRD4, POU5F1, MIR34A, AICDA, PABPC1, TNFRSF13B, CD1A, ETV4, STAT3, TOMM70, RNASEL, ABL2, TNFRSF1A, PARP1, AGTR1, DDB2, MATN2, SUMO2, SLC9A1, DGAT2, CRP, F2R, EGFR, GALNT13,
SKP2, ALYREF, BRAF, TNFRSF1B, APOBEC3G, BDNF, RETN, MYC, WNT1, IL6, SUV39H1, RUNX2, IL6R, FABP5, VKORC1, TNF, CAMK2G, EDNRA, NPM1, BCL10, EIF2S1, MKI67, RB1, IGH, VEGFA,
GRIN1, CCDC88A, BAX, CEBPA, TGFB1, EWSR1, CTAG1B, KDM5B, NPY, ENO1, CD81, FLT1, SHBG, CASP2, ACTL6A, CD40, GNRH1, CRLF2, DPF3, GDF15, TBXT, IGF1R, DLL4, ARRB1, CUL4B,
KRAS, CBX3, MIR499A, FTH1, CENPA, DHX36, NKRF, PATJ, BTBD7, ERBB3, GALNT8, LAMTOR5, PDCD4, ABCB1, ETS2, OGT, INS, C6orf89, ERG, CAV1, IDO1, DSG3, ITGB1, F8, HTT,
PLK1, DGAT1, TSPY1, F2, NR1H3, GALNT12, AKT1, IER3, HTR1A, PAPPA, GALNT3, LRP6, CRYAB, IFNG, PTX3, CCL21, TNNI3, GRB2, TRAF1, CCNA1, AURKA, YY1, SUMO3, IKZF1, LARP4,
CDKN2A, DCLRE1C, FLT3, RECQL4, MYLK3, NPPB, COPS8, FOXO1, CCL19, TERT, GRIN3A, TP53BP1, TP53, HCFC1, JAK2, NASP, ERCC8, ACE, CRYAA, TLR9, CTNNB1, HDAC1, JUN, ERBB2, FES,
ERLEC1, ABL1, PRKAA1
